Organism: Homo sapiens
Source: Rat Genome Database disease ontology annotations
Evidence codes: IAGP association of genotype and phenotype

Genes annotated directly (2):
- NSUN6 (NOP2/Sun RNA methyltransferase 6): IAGP from ClinVar PMID:25741868
- UGP2 (UDP-glucose pyrophosphorylase 2): IAGP from OMIM; IAGP from ClinVar PMID:25741868

Disease: developmental and epileptic encephalopathy 83
A developmental and epileptic encephalopathy characterized by onset in the first days or months of life of frequent, usually refractory, seizures and profoundly impaired development that has material basis in homozygous or compound heterozygous mutation in the UGP2 gene on chromosome 2p15.
Identifier: DOID:0112218
Synonyms: Barakat-Perenthaler syndrome; DEE83; early infantile epileptic encephalopathy 83; EIEE83
Parent terms: is a early infantile epileptic encephalopathy; is a autosomal recessive disease; is a developmental and epileptic encephalopathy
